Organism: Homo sapiens
Source: Enrichr library Jensen DISEASES
Set type: genes associated with a disease
Resource: http://diseases.jensenlab.org/

Genes (15):
SERPINH1, ADIRF, FOXP3, BTK, HBZ, CENPV, IDH1, CD4, IL2, IDH2, LTV1, PSME3IP1, CD8A, ERVW-1, CNTN2

Set: Tropical spastic paraparesis
